Relations of Homo sapiens GALNT3 in curated interaction databases, through Pathway Commons

GALNT3 interacts with APPBP2 (IntAct/BioGRID) [PMID 25416956]; ESR1 (IntAct/BioGRID) [PMID 31527615]; ESR2 (BioGRID) [PMID 29509190]; MAPK8IP2 (IntAct/BioGRID) [PMID 25814554]; NR3C1 (BioGRID) [PMID 31182584]; PAPSS1 (BioGRID) [PMID 33961781]; PDXDC1 (BioGRID) [PMID 33961781]; RIGI (BioGRID) [PMID 32513696]; RSPRY1 (IntAct/BioGRID) [PMID 28514442, 33961781]; SLC15A3 (IntAct/BioGRID) [PMID 30833792]; SLC39A4 (BioGRID) [PMID 33961781]; ST14 (BioGRID) [PMID 33961781]; TGOLN2 (BioGRID) [PMID 35696571]; UNC93B1 (IntAct/BioGRID) [PMID 30833792]; ZCCHC10 (BioGRID) [PMID 33961781].